TRAF3
Homo sapiens, miEAA, NPInter mature

microRNAs (3):
hsa-miR-29a-3p, hsa-miR-29b-2-5p, hsa-miR-29c-3p
